Organism: Danio rerio
Source: FishEnrichr library GO Biological Process GeneRIF Predicted zscore
Set type: genes predicted for the term from their co-expression with genes already linked to it

Genes (93):
- nkx2-5 (NK2 homeobox 5)
- vdac2 (voltage-dependent anion channel 2)
- mustn1b (musculoskeletal, embryonic nuclear protein 1b)
- gata5 (GATA binding protein 5)
- cdh2 (cadherin 2, type 1, N-cadherin (neuronal))
- hspb11 (heat shock protein, alpha-crystallin-related, b11)
- ldb3a (LIM domain binding 3a)
- smyd1b (SET and MYND domain containing 1b)
- gnrh3 (gonadotropin-releasing hormone 3)
- plod1a (procollagen-lysine, 2-oxoglutarate 5-dioxygenase 1a)
- fgfr2 (fibroblast growth factor receptor 2)
- irx4a (iroquois homeobox 4a)
- jam3b (junctional adhesion molecule 3b)
- ascl1b (achaete-scute family bHLH transcription factor 1b)
- fezf2 (FEZ family zinc finger 2)
- myo18ab (myosin XVIIIA b)
- ewsr1a (EWS RNA binding protein 1a)
- asic4b (acid sensing ion channel subunit family member 4b)
- col4a6 (collagen, type IV, alpha 6)
- pax6b (paired box 6b)
- ntn1b (netrin 1b)
- hoxd4a (homeobox D4a)
- gata4 (GATA binding protein 4)
- trim63a (tripartite motif containing 63a)
- ephb4a (eph receptor B4a)
- gbx2 (gastrulation brain homeobox 2)
- tbx20 (T-box transcription factor 20)
- slit3 (slit homolog 3 (Drosophila))
- ednraa (endothelin receptor type Aa)
- kcnh6a (potassium voltage-gated channel subfamily H member 6a)
- actn2b (actinin, alpha 2b)
- fus (FUS DNA/RNA binding protein)
- ascl1a (achaete-scute family bHLH transcription factor 1a)
- dusp6 (dual specificity phosphatase 6)
- yap1 (Yes1 associated transcriptional regulator)
- myh10 (myosin, heavy chain 10, non-muscle)
- evx2 (even-skipped homeobox 2)
- zeb1b (zinc finger E-box binding homeobox 1b)
- lrrc39 (leucine rich repeat containing 39)
- mef2ca (myocyte enhancer factor 2ca)
- dtnba (dystrobrevin, beta a)
- six3b (SIX homeobox 3b)
- gas6 (growth arrest specific 6)
- ppp2r3a (protein phosphatase 2, regulatory subunit B'', alpha)
- popdc2 (popeye domain cAMP effector 2)
- bmp10 (bone morphogenetic protein 10)
- tmem88a (transmembrane protein 88 a)
- epha4a (eph receptor A4a)
- cdkn1ca (cyclin dependent kinase inhibitor 1Ca)
- fgf3 (fibroblast growth factor 3)
- pitx3 (paired-like homeodomain 3)
- rbm24a (RNA binding motif protein 24a)
- cdon (cell adhesion associated, oncogene regulated)
- unc45b (unc-45 myosin chaperone B)
- smad1 (SMAD family member 1)
- actc2 (actin, alpha, cardiac muscle 2)
- gsk3ba (glycogen synthase kinase 3 beta, genome duplicate a)
- foxo4 (forkhead box O4)
- dla (deltaA)
- tbx5a (T-box transcription factor 5a)
- dbx1b (developing brain homeobox 1b)
- ebf3a (EBF transcription factor 3a)
- tfap2a (transcription factor AP-2 alpha)
- gata6 (GATA binding protein 6)
- notch3 (notch receptor 3)
- isl2a (ISL LIM homeobox 2a)
- rock2a (rho-associated, coiled-coil containing protein kinase 2a)
- hspb7 (heat shock protein family B (small) member 7)
- tgfb2 (transforming growth factor, beta 2)
- nppb (natriuretic peptide B)
- avpr1aa (arginine vasopressin receptor 1Aa)
- otpb (orthopedia homeobox b)
- efnb2b (ephrin B2b)
- neurog1 (neurogenin 1)
- tbx2a (T-box transcription factor 2a)
- meis1b (Meis homeobox 1 b)
- nr2f2 (nuclear receptor subfamily 2, group F, member 2)
- uqcrb (ubiquinol-cytochrome c reductase binding protein)
- en2a (engrailed homeobox 2a)
- mcamb (melanoma cell adhesion molecule b)
- col4a5 (collagen type IV alpha 5 chain)
- foxc1a (forkhead box C1a)
- msrb3 (methionine sulfoxide reductase B3)
- cap2 (cyclase associated actin cytoskeleton regulatory protein 2)
- popdc1 (popeye domain cAMP effector 1)
- tox (thymocyte selection-associated high mobility group box)
- tpm4a (tropomyosin 4a)
- nppa (natriuretic peptide A)
- mical2a (microtubule associated monooxygenase, calponin and LIM domain containing 2a)
- col18a1a (collagen type XVIII alpha 1 chain a)
- rnf207b (ring finger protein 207b)
- alcama (activated leukocyte cell adhesion molecule a)
- tnnt2a (troponin T type 2a (cardiac))

Gene list: cardiac chamber development (GO:0003205)
